# TG(22:5(4Z,7Z,10Z,13Z,16Z)/22:6(4Z,7Z,10Z,13Z,16Z,19Z)/18:4(6Z,9Z,12Z,15Z))

Organism: Homo sapiens
Source: Harmonizome dataset HMDB Metabolites of Enzymes
Set type: metabolite
Association: protein-metabolite associations by manual literature curation
Measurement: association by literature curation

Genes (34):
- LIPF (lipase F, gastric type)
- CPT2 (carnitine palmitoyltransferase 2)
- APOA4 (apolipoprotein A4)
- PNLIPRP1 (pancreatic lipase related protein 1)
- CETP (cholesteryl ester transfer protein)
- LIPA (lipase A, lysosomal acid type)
- MTTP (microsomal triglyceride transfer protein)
- LIPC (lipase C, hepatic type)
- LIPE (lipase E, hormone sensitive type)
- CES1 (carboxylesterase 1)
- PLB1 (phospholipase B1)
- CEL (carboxyl ester lipase)
- MOGAT3 (monoacylglycerol O-acyltransferase 3)
- APOA5 (apolipoprotein A5)
- DGAT1 (diacylglycerol O-acyltransferase 1)
- LPL (lipoprotein lipase)
- PNPLA4 (patatin like domain 4, phospholipase and triacylglycerol lipase)
- LIPG (lipase G, endothelial type)
- DGAT2 (diacylglycerol O-acyltransferase 2)
- SLC27A1 (solute carrier family 27 member 1)
- CPT1A (carnitine palmitoyltransferase 1A)
- PNLIPRP2 (pancreatic lipase related protein 2 (gene/pseudogene))
- PNLIP (pancreatic lipase)
- APOC3 (apolipoprotein C3)
- APOB (apolipoprotein B)
- APOE (apolipoprotein E)
- P4HB (prolyl 4-hydroxylase subunit beta)
- MGLL (monoglyceride lipase)
- MOGAT2 (monoacylglycerol O-acyltransferase 2)
- MOGAT1 (monoacylglycerol O-acyltransferase 1)
- PNPLA3 (patatin like domain 3, 1-acylglycerol-3-phosphate O-acyltransferase)
- CPT1B (carnitine palmitoyltransferase 1B)
- APOA1 (apolipoprotein A1)
- CD36 (CD36 molecule (CD36 blood group))

Link: http://www.hmdb.ca/metabolites/HMDB55135
